Testicular Feminization
Homo sapiens, DisGeNET, all sources

UMLS: C0936016
Class: Disease or Syndrome

Score 0.3 or more (1):
AR

Score 0.1 to 0.3 (1):
FKBP4

Score below 0.1, mostly text-mined (22):
LYVE1, GART, HSD17B3, IGF1, IGF2, IGFBP2, IGFBP5, PAICS, AMHR2, CX3CR1, CYP19A1, IGFBP3, PGD, TGM2, TSPY1, TP63, DDX3Y, PPIG, IS1, TSPY3, CCR2, TSPY10
